Organism: Drosophila melanogaster
Source: FlyBase phenotype annotations (phenotypic class, or the anatomical structure affected)

Genes whose perturbation gives this phenotype (4):
- Delta (delta): Delta<unspecified> PMID:7768181
- Itpr (Inositol 1,4,5,-trisphosphate receptor): Itpr<1> (maternal effect) PMID:9208856
- sna (snail): sna<19> PMID:7768181
- twi (twist): twi<3> PMID:7768181

Phenotype: principal midgut epithelial cell
Cell type that corresponds to the majority of midgut rudiment cells in the embryo (Tepass and Hartenstein, 1994). Shortly before and during germ band retraction, these cells reorganize to form the midgut epithelium, undergoing a mesenchymal-epithelial transition, and most become columnar (Tepass and Hartenstein, 1994).
Identifier: FBbt:00005784
Synonyms: PMEC
Parent terms: is a developing embryonic structure; is a somatic precursor cell; is a somatic cell of embryonic/larval midgut primordium
